maltose catabolic process
Homo sapiens, Gene Ontology annotations

The chemical reactions and pathways resulting in the breakdown of the disaccharide maltose (4-O-alpha-D-glucopyranosyl-D-glucopyranose).

Identifier: GO:0000025
Synonyms: malt sugar catabolic process; malt sugar catabolism; maltose breakdown; maltose degradation
Parent terms: is a maltose metabolic process; is a disaccharide catabolic process
Aspect: biological process
Evidence codes: IDA direct assay

Genes annotated directly (1):
- MGAM (maltase-glucoamylase): involved in, IDA PMID:18036614; IDA PMID:22058037; IDA PMID:27480812
